hsa-miR-382-3p
Homo sapiens, ENCORI (starBase), predicted sites supported by Argonaute CLIP-seq

Targets (465):
ABCE1, ABHD13, AC006064.6, AC008575.1, ACAP2, ACBD5, ADAMTS9, ADGRL2, AFF3, AGTPBP1, AHCYL1, AKT3, AL135905.2, AMOTL1, ANK3, ANKRA2, ANP32E, AP1AR, AP1G1, AP5M1, APBB2, APC, APPBP2, ARFGEF2, ARFIP1,
ARK2N, ARL13B, ARL6IP5, ARL8A, ARMC10, ARPC5, ATP13A3, ATP2B1, AZIN1, B4GALT5, BAZ2B, BBX, BCAT1, BICD1, BLMH, BMP2, BNIP2, BRWD1, BTG1, BTRC, C3orf52, C4orf46, C6orf62, CACNB4, CAMK4,
CAND1, CARNMT1, CASD1, CASK, CAV2, CBLN2, CCDC47, CCDC50, CCN1, CCNT1, CD109, CD274, CD59, CDC23, CDC5L, CDH8, CDH9, CEBPB, CELF4, CENPF, CEP95, CEP97, CHD4, CLASP2, CLCN4,
CLDN12, CLOCK, CMBL, CMTR2, CNIH1, COBLL1, COG3, COPS2, CORO2A, CREBZF, CSNK1G3, CSRNP3, CYRIB, CYSTM1, DCUN1D1, DCUN1D4, DDX3X, DICER1, DNAJB14, DNAJC3, DNM3, DOCK1, DOK6, DPP8, DPY19L3,
DRAM2, DST, ECHDC2, EDIL3, EEA1, EIF1AX, ELK3, ELK4, ENAH, ERBB4, ETNK1, EXT1, FAM168B, FAM229A, FAM91A1, FAR1, FAT4, FAXC, FBXL20, FEM1B, FGF2, FKBP9, FOXB1, FOXO3, FUBP3,
FYRD1, FZD4, G2E3, G3BP1, GABARAPL2, GALNT4, GFRA1, GJA1, GLRA3, GLS, GNA13, GNAQ, GNG12, GPCPD1, GPSM2, GRM5, GRPEL2, GSKIP, GTPBP10, HAPSTR1, HAUS6, HHIP, HIPK3, HMGCS1, HOMER1,
HOOK1, HOXA13, HS6ST3, HYCC2, ID2, ID4, IER3IP1, IL6ST, INHBB, INO80D, IPPK, IRF2BP2, IRS4, IRX2, ITPR1, ITPRID2, JAZF1, JMJD1C, KCNA4, KCTD8, KLF11, KLHL31, KMT5B, KPNA3, KPNA4,
LARP4, LCA5, LCP1, LEMD3, LGMN, LIN7C, LOX, LPAR3, LPCAT2, LPL, LPP, LRP12, LRRC58, LSM11, MACIR, MAP3K2, MAP3K7, MAPK6, MBNL3, MBTD1, MDM2, MED14, MET, METAP1, METTL2B,
MFN1, MGAT4A, MIA3, MID1IP1, MIER1, MKLN1, MLLT3, MMADHC, MMGT1, MOB3B, MOB4, MPP1, MSANTD3-TMEFF1, MSANTD4, MT2A, MXI1, MYBL1, MYH10, MYO5A, MYO6, MYO9A, NABP1, NADK2, NAPB, NAV2,
NCAM2, NCEH1, NDFIP1, NDFIP2, NDUFB4, NEK7, NET1, NFAT5, NFIB, NFYB, NOVA1, NRBF2, NSA2, NSUN3, NTRK3, NUAK1, NUDT19, NUFIP2, NUP160, OCIAD1, OGT, ONECUT2, OPA1, PAN3, PANK3,
PAPSS2, PAQR3, PARD6B, PDIA5, PDIK1L, PHLPP1, PIK3AP1, PIK3CB, PIK3R3, PIP4K2A, PKIA, PLPP1, PLS3, PLSCR4, PMM2, PNISR, POC1B-GALNT4, POU2F1, PPFIA2, PPFIBP1, PPP1R12A, PRDM1, PRKAA1, PRKCH, PRRC2C,
PRRG1, PRRX1, PRTG, PSMC6, PSMD1, PSMD10, PSME1, PTAR1, PTBP3, PTP4A1, PTPRJ, PURB, QKI, QSER1, RAB18, RAB22A, RAB3C, RAB5B, RAD21, RALYL, RAP1A, RARS1, RASA1, RASA2, RBMS1,
RC3H2, RCAN2, RCHY1, RCOR1, REEP3, REV3L, RGS16, RHOT1, RICTOR, RNF115, RNF152, RO60, RORA, RPS6KA3, RUNX2, S100A14, SACS, SDHAF3, SEC22C, SEC63, SECISBP2L, SELENOI, SEMA3D, SENP6, SEPTIN10,
SEPTIN11, SERBP1, SERINC1, SERP1, SERTAD4, SESN1, SETD7, SFT2D3, SH3D19, SHCBP1, SHTN1, SIK1, SLBP, SLC25A36, SLC25A40, SLC30A1, SLC33A1, SLC36A4, SLC4A7, SLC5A3, SLCO1A2, SLK, SMURF2, SNAPC3, SNTB1,
SNX10, SNX13, SNX18, SOCS4, SOX11, SPARCL1, SPOCK3, SPOPL, SRP19, SRSF10, SSX2IP, ST6GALNAC3, STAG1, STAG2, STARD4, STAT1, STAU2, STRN, STX12, STX6, STXBP3, STYX, SUMO3, SUZ12, SVIP,
SYPL1, TANC1, TBL1XR1, TCEAL9, TCF4, TENT5A, TES, TFCP2, TFDP2, TGFBR1, THRAP3, TLK1, TMCC3, TMEFF1, TMEM106B, TMEM33, TMEM47, TMEM64, TMF1, TMTC1, TMTC3, TNPO1, TNRC6A, TOPORS, TRIB1,
TRIM13, TRIM2, TRIM8, TRPS1, TTC33, TXNRD1, UBA6, UBE2D2, UBE2D3, UBE2G1, UBE2N, UBE2W, UBE3D, UBN2, UBR3, UBXN4, UFM1, UHMK1, USP8, VAPA, VCAN, VCL, VLDLR, VPS13A, VPS37A,
WAC, WAPL, WASF2, WASHC4, WDR17, WDR36, WDR43, WWP1, XIAP, XPNPEP3, XPO1, XPR1, XRN1, YIPF4, YTHDC2, ZBTB10, ZBTB20, ZBTB33, ZBTB34, ZC3H12C, ZC3H6, ZFP30, ZFYVE16, ZMPSTE24, ZMYM2,
ZNF222, ZNF24, ZNF257, ZNF264, ZNF451, ZNF507, ZNF585A, ZNF638, ZNF660, ZNF704, ZNF738, ZNF780B, ZNF800, ZNRF3, ZYG11B
